Organism: Homo sapiens
Source: Harmonizome dataset InterPro Predicted Protein Domain Annotations
Set type: protein domain
Association: protein-protein domain associations by sequence similarity to domain signatures
Measurement: association by computational motif search

Genes (10):
- GID8 (GID complex subunit 8 homolog)
- MAEA (macrophage erythroblast attacher, E3 ubiquitin ligase)
- MKLN1 (muskelin 1)
- RANBP10 (RAN binding protein 10)
- RANBP9 (RAN binding protein 9)
- RMND5A (required for meiotic nuclear division 5 homolog A)
- RMND5B (required for meiotic nuclear division 5 homolog B)
- SMU1 (SMU1 DNA replication regulator and spliceosomal factor)
- WDR26 (WD repeat domain 26)
- WDR47 (WD repeat domain 47)

Set: CTLH, C-terminal LisH motif
Link: https://www.ebi.ac.uk/interpro/entry/IPR006595
